PMC7511582-Table 1.XLSX-Sheet1-Down Regulated Genes In M Mass Compared To HCMV M Mass
Homo sapiens, Enrichr library Rummagene signatures

Study: PMC7511582
Set type: gene sets mined from supplementary tables of open-access papers
Resource: https://rummagene.com/

Labelled down (238):
TYRO3 HOXB7 FAHD2B SEPTIN3 MOXD1 BEX2 TLX3 KIF17 MORC4 HOMER2 SLC38A5 ULBP1 KLK10 CEBPE SPSB4 MAFA ARHGAP5 RBPMS2 OTOF PRKAR1B DPF1 RNF157 LAG3 CRIP2 CDR2L
TMEM38A SCHIP1 ZDHHC23 HOXC9 TMEM121 SIX2 SGMS2 MAP2 RAB11FIP4 CLU CADM4 PCDH1 BTNL9 HDAC11 BATF3 TFR2 PPP1R1A ASRGL1 SELL ILDR2 MT1X MAP3K9 PELI3 FAM184A TNFRSF10D
CCL1 NFIA LGALSL SIX3 DYSF EML6 RAC3 FFAR2 ZC2HC1A CGREF1 DOCK6 CHAC1 PAWR HOXC6 GNA11 DBNDD1 DSP ATP6V0E2 LONRF2 PYCR1 ETNK2 PTPN3 SCG5 PLEKHA4 USP44
DLL3 P3H4 ADGRG6 APBB1 ADGRB1 SPTBN2 HSPB7 CAMSAP3 CCDC102A ADGRG1 ECE2 ARHGEF25 SEMA3G CAVIN1 CREB5 EEF1A2 FAM169A TNNI3 FOXC1 CTTN TMEM92 CDC42BPA NKX3-1 ZNF853 ADD2
CCDC88B NGFR B4GALT2 RASSF7 RHBDF1 IGFBPL1 MYORG MEIS3P1 EN2 CHPF FLNC ARHGEF5 SH2D4A PLAAT3 KCNK5 RBP7 RCBTB2 SMIM24 S100A2 RUFY4 RAB3B CIB2 FBXO16 IFI27L1 FAM241B
MEIS3 TLCD4 TIPE3 RNF125 CC2D1A SLFN11 CFAP206 GPR82 FAHD2A TNFRSF10A TNFRSF10B TMEM198 SLC30A3 HOXC10 MFNG YPEL4 ULBP2 VMO1 CCNE1 MPDZ ULBP3 MDK ZNF593 KCNJ4 EPB41L5
ABCG1 MYADM MSX1 AIM2 BIN1 IGSF1 SIT1 BSPRY FAM174B DLX3 DLG3 SLC12A7 EGR1 LRRC61 BRSK2 TUBB2A PRSS16 S100A3 CCNO LIN7B STC2 PTPRU IFI27L2 MEIS3P2 C1R
PLPP2 HPCAL4 TUBB2B TUBA4A RIMKLA PHGDH SLFN13 LRRC8E GATA2 WWTR1 HES6 LMTK3 TJP1 KHDRBS3 HOXA4 STAC PIEZO2 GPRC5C ESRP1 MYOT ASNS CCL17 F12 NHLH2 CCND2
SV2A SULT4A1 GPR62 CMTM8 EFNA3 SPINT1 DLX4 MMP13 HDGFL3 NUPR1 DLG2 BEGAIN SYNE2 EPHB2 MED12L PAX8 IFI27 POU4F1 MT2A FOSB GALR2 MEIOC FAM162B MSRB3 TNFRSF10C
GCHFR NES TSPAN13 BEX1 PCBP4 DAB2IP SECTM1 MYH14 WFS1 HOXA7 CAMK2N2 OSBPL6 SERPING1
